microRNA set: Collagen biosynthesis and modifying enzymes
Species: Homo sapiens
Database: miEAA, miRPathDB Reactome mature

microRNAs (6):
hsa-miR-29b-3p hsa-miR-767-5p hsa-miR-29c-3p hsa-miR-29a-3p hsa-miR-143-3p hsa-miR-29b-1-5p
